# mmu-miR-218-1-3p

Organism: Mus musculus
Source: RegNetwork

Targets (22):
Ubn2, Rnf43, Pmf1, Septin11, Edc4, Cks1b, Pkn2, Lmbr1l, Pfdn4, Cadm4, Sp3, Trank1, Wdr26, Srsf11, Sbf1, Vkorc1l1, Phf21a, Chac1, Ptma, Atp1b1, Cert1, Itfg1
